Phenotype: larval interneuron
Species: Drosophila melanogaster
Database: FlyBase phenotype annotations (phenotypic class, or the anatomical structure affected)
Description: Any interneuron of the larva.
Identifier: FBbt:00052047
Parent terms: is a interneuron; is a larval CNS neuron; part of larval central nervous system
Child terms with annotated genes: larval fpCC neuron (1); larval NB6-4 contralateral primary interneuron (1); larval NB6-4 ipsilateral primary interneuron (1); larval EL neuron (24); EG neuron (2); larval EW neuron (10); larval MP1 neuron (14); larval MP3 neuron (2); larval antennal lobe local neuron (1); larval Basin neuron (1); larval mushroom body output neuron (1); larval Kenyon cell (3); larval VUM interneuron (7); larval thoracic NB5-6 primary interneuron (52); larval Goro neuron (2)

Genes whose perturbation gives this phenotype (1):
- Tace (tace): Tace<19> (embryonic stage) PMID:36476876

Further genes annotated to more specific terms (99):
18w Abl ago Antp ap arm brat brm Brr2 CadN Cap-D2 cas CCKLR-17D1 CCKLR-17D3 Ctr9 CycA CycE CycT D dap Dbx Delta dimm Dlic dock
E2f1 eg elav ems en eya fand Fas2 fra futsch Galphai gbb Gbeta13F glu grh gsb gsb-n hb ind insc jing kn kuz l(2)gl lbe
lola Mad mam mira mop mute N nab neur Notum nrm numb Nup358 Pc Pcl pea Pen Pka-R1 prd Prp8 Psc ptc Rca1 Rcc1 rho
ric8a RNaseZ robo1 run S Sce Scm seq sim skl sli SoxN spdo spt4 Spt5 sqz sti Surf6 svp tin wit Wnt5 wor Ypel
